condensed chromosome, centromeric region
Candida parapsilosis CDC317, Gene Ontology annotations

The region of a condensed chromosome that includes the centromere and associated proteins, including the kinetochore. In monocentric chromosomes, this region corresponds to a single area of the chromosome, whereas in holocentric chromosomes, it is evenly distributed along the chromosome.

Identifier: GO:0000779
Synonyms: condensed chromosome, centric region
Parent terms: is a chromosome, centromeric region; part of condensed chromosome
Child terms with annotated genes: kinetochore (15)
Aspect: cellular component
Evidence codes: IEA electronic annotation

Genes annotated directly: located in, IEA (5):
CPAR2_206070, CHL4, SMC3, MCD1, SMC1

Further genes annotated to more specific terms (13):
ASK1, CDC14, CDC5, CPAR2_110120, CPAR2_201100, CPAR2_207660.1, CPAR2_807580, DUO1, IPL1, MIF2, SMC2, SPC34, YCS4
